negative regulation of MAPK cascade (GO:0043409)
Mus musculus, miEAA, GO Annotations indirect mature

microRNAs (108):
- mmu-let-7a-5p
- mmu-let-7b-5p
- mmu-let-7c-5p
- mmu-let-7d-5p
- mmu-let-7e-5p
- mmu-let-7f-5p
- mmu-let-7g-5p
- mmu-let-7i-5p
- mmu-miR-101a-3p
- mmu-miR-103-3p
- mmu-miR-10a-5p
- mmu-miR-10b-5p
- mmu-miR-1195
- mmu-miR-1199-5p
- mmu-miR-124-3p
- mmu-miR-126a-3p
- mmu-miR-128-3p
- mmu-miR-129-5p
- mmu-miR-1298-5p
- mmu-miR-133a-3p
- mmu-miR-137-3p
- mmu-miR-138-5p
- mmu-miR-139-5p
- mmu-miR-143-5p
- mmu-miR-144-3p
- mmu-miR-149-5p
- mmu-miR-15a-5p
- mmu-miR-17-5p
- mmu-miR-185-5p
- mmu-miR-1894-5p
- mmu-miR-1896
- mmu-miR-1903
- mmu-miR-1942
- mmu-miR-1943-5p
- mmu-miR-1954
- mmu-miR-1961
- mmu-miR-1983
- mmu-miR-19b-3p
- mmu-miR-1a-3p
- mmu-miR-202-3p
- mmu-miR-203-3p
- mmu-miR-204-5p
- mmu-miR-211-5p
- mmu-miR-216b-5p
- mmu-miR-21a-5p
- mmu-miR-223-3p
- mmu-miR-24-3p
- mmu-miR-26a-5p
- mmu-miR-290a-5p
- mmu-miR-292a-5p
- mmu-miR-296-3p
- mmu-miR-297a-5p
- mmu-miR-297b-3p
- mmu-miR-298-5p
- mmu-miR-29b-3p
- mmu-miR-301b-3p
- mmu-miR-3072-3p
- mmu-miR-3082-5p
- mmu-miR-3086-3p
- mmu-miR-3089-5p
- mmu-miR-3095-3p
- mmu-miR-30e-5p
- mmu-miR-3108-5p
- mmu-miR-324-3p
- mmu-miR-329-3p
- mmu-miR-335-3p
- mmu-miR-339-5p
- mmu-miR-340-5p
- mmu-miR-344d-3p
- mmu-miR-344e-3p
- mmu-miR-3473a
- mmu-miR-3473c
- mmu-miR-34b-5p
- mmu-miR-362-3p
- mmu-miR-362-5p
- mmu-miR-410-3p
- mmu-miR-412-3p
- mmu-miR-425-5p
- mmu-miR-466a-3p
- mmu-miR-466d-3p
- mmu-miR-466d-5p
- mmu-miR-466e-3p
- mmu-miR-466f-3p
- mmu-miR-466i-3p
- mmu-miR-466i-5p
- mmu-miR-466k
- mmu-miR-466l-5p
- mmu-miR-466n-3p
- mmu-miR-467g
- mmu-miR-494-3p
- mmu-miR-509-5p
- mmu-miR-5101
- mmu-miR-5135
- mmu-miR-541-5p
- mmu-miR-544-3p
- mmu-miR-665-3p
- mmu-miR-669f-3p
- mmu-miR-669m-3p
- mmu-miR-692
- mmu-miR-702-3p
- mmu-miR-706
- mmu-miR-741-3p
- mmu-miR-758-3p
- mmu-miR-7b-5p
- mmu-miR-882
- mmu-miR-9-5p
- mmu-miR-96-5p
- mmu-miR-98-5p
